Organism: Homo sapiens
Source: DisGeNET, curated associations
Class: Disease or Syndrome

Associated genes (5):
- PGRMC1 (progesterone receptor membrane component 1): score 0.32; GENOMICS_ENGLAND; 1 papers
- BMPR1B (bone morphogenetic protein receptor type 1B): score 0.31; GENOMICS_ENGLAND; 1 papers
- FOXO4 (forkhead box O4): score 0.31; GENOMICS_ENGLAND; 1 papers
- DACH2 (dachshund family transcription factor 2): score 0.31; GENOMICS_ENGLAND; 1 papers
- BMPR1B-DT (BMPR1B divergent transcript): score 0.30; GENOMICS_ENGLAND; 1 papers

Disease: Premature Menopause
UMLS: C0025322
